# Abnormal Oocyte Morphology MP:0001125

Organism: Mus musculus
Source: Enrichr library MGI Mammalian Phenotype Level 4 2024
Set type: genes associated with a phenotype
Resource: http://www.informatics.jax.org/

Genes (45):
Taf4b Nrip1 Cdc20 Nlrp4e Zp3 Ptger2 Pabpc1l Cdk2 Eef2k Scarb1 Tbpl2 Nlrp2 Mcm8 Gpr3 Fads2 Fmn2 Adrm1 Cd9 Npm2 Bmp15 Foxo3 Cdc25b Pabpn1l Lfng Fbxo43
Exosc10 Lsm14b Sh2b1 Ambp Tdrd1 Vrk1 Kit Ccnb1ip1 Chd9 Kdm3b Brwd1 Sox3 Nobox Padi6 Casp2 Nos3 Inha Ubb Zcchc8 Ddx4
